# Inflammasomes

Organism: Homo sapiens
Source: miEAA, miRPathDB Reactome mature

microRNAs (11):
hsa-miR-298 hsa-miR-889-5p hsa-miR-184 hsa-miR-9-3p hsa-miR-224-5p hsa-miR-17-3p hsa-miR-3154 hsa-miR-135a-5p hsa-miR-139-5p hsa-miR-4709-3p hsa-miR-34a-5p
